Organism: Homo sapiens
Source: miEAA, miRPathDB GO Biological process mature

microRNAs (3):
- hsa-miR-101-3p
- hsa-miR-23a-3p
- hsa-miR-433-5p

microRNA set: response to follicle-stimulating hormone
